# CAMSAP2

Organism: Homo sapiens
Source: miEAA, miRTarBase mature

microRNAs (62):
hsa-miR-1236-5p, hsa-miR-1238-5p, hsa-miR-1245b-5p, hsa-miR-1266-5p, hsa-miR-1295b-3p, hsa-miR-130a-3p, hsa-miR-130b-3p, hsa-miR-132-3p, hsa-miR-1910-3p, hsa-miR-19a-3p, hsa-miR-19b-3p, hsa-miR-200b-3p, hsa-miR-200c-3p, hsa-miR-211-3p, hsa-miR-2682-5p, hsa-miR-301a-3p, hsa-miR-301b-3p, hsa-miR-3121-3p, hsa-miR-3142, hsa-miR-34b-5p, hsa-miR-3616-5p, hsa-miR-3666, hsa-miR-369-3p, hsa-miR-374a-5p, hsa-miR-374b-5p,
hsa-miR-374c-3p, hsa-miR-374c-5p, hsa-miR-3934-3p, hsa-miR-4270, hsa-miR-429, hsa-miR-4295, hsa-miR-4441, hsa-miR-4482-3p, hsa-miR-449c-5p, hsa-miR-4518, hsa-miR-454-3p, hsa-miR-4658, hsa-miR-4758-5p, hsa-miR-4765, hsa-miR-4795-5p, hsa-miR-519a-3p, hsa-miR-519b-3p, hsa-miR-519c-3p, hsa-miR-548av-5p, hsa-miR-548k, hsa-miR-548n, hsa-miR-5692b, hsa-miR-5692c, hsa-miR-573, hsa-miR-6511a-5p,
hsa-miR-655-3p, hsa-miR-6754-5p, hsa-miR-6768-3p, hsa-miR-6790-5p, hsa-miR-6808-5p, hsa-miR-6854-5p, hsa-miR-6893-5p, hsa-miR-7159-3p, hsa-miR-8054, hsa-miR-8084, hsa-miR-873-5p, hsa-miR-940
